# SK-MEL-30

Organism: Homo sapiens
Source: Enrichr library DepMap WG CRISPR Screens Broad CellLines 2019
Set type: genes whose CRISPR knockout reduces the fitness of a cancer cell line
Resource: https://depmap.org/

Genes (376):
ABHD13 ACACA ACLY ACSL3 ACTG1 ADAP1 ADAR ADSS2 AGO2 AGRN AHCYL1 AK4 AKIRIN1 AOC2 AP3B1 API5 ARF6 ARHGAP9 ASB16 ASCC3 ASF1A ASH2L ATIC ATP23 ATP5MC1
ATPAF2 ATXN7L3 AVEN AVPR1A B3GNT4 BAG2 BATF2 BCCIP BICD2 BIRC2 BMF BOLA2 BORCS8 BPTF BRAF BRAT1 BRIP1 C3orf38 C8orf33 CA5A CALML6 CAND1 CAPN10 CAV2 CCDC125
CCDC144A CCDC171 CCDC6 CCDC74B CCDC78 CCDC87 CCL5 CCND3 CCP110 CCS CDK4 CENPP CEP152 CEP97 CHCHD5 CHKA CHLSN CKAP2L CKS2 CLPS CNTLN COA3 COIL COQ7 COX18
CPT2 CRIM1 CRTC3 CSDE1 CSH2 CSKMT CSNK1A1L CTNND1 CTSW CUL7 CWF19L1 DAGLB DAXX DCPS DDX19B DDX4 DERL2 DET1 DGCR6 DHX29 DLST DNAJB11 DNAJB6 DNAJC13 DNAJC2
DNM1 DOCK7 DOLPP1 DPPA5 EAPP ECT2L EED EEF1AKMT2 EHMT2 EIF1B EIF3J ELMO2 ENKD1 EP300 ESPN ESRRA FAHD2A FAM110D FAM89B FANCA FANCE FANCM FASN FBXO28 FBXO42
FKBP1A FMO1 FPGS FTH1 FUCA1 GCSH GFPT1 GNAI2 GOLGA6L10 GOLGA8M GPAT2 GPATCH1 GPATCH3 GPBAR1 GPHRA GPI GPX2 GTF2H5 H1-3 H2BC15 H2BC18 H3-3B H3C1 H3C10 H3C11
H3C3 HERPUD2 HESX1 HS6ST1 HSD17B4 ICMT IFNLR1 IFT74 IGF1R IGSF3 IPPK IRF4 ISG15 ITGAV JOSD1 KCNA10 KCNJ12 KCNJ4 KDM1A KIF20B KRTAP13-1 KRTAP4-3 KRTAP4-7 KRTAP5-9 KRTAP9-2
LCMT1 LENG1 LIMS1 LIN7C LLPH LRRC10B LTBP3 MAFF MAML1 MAP3K11 MAPRE1 MATR3 MBNL1 MCRS1 MECR MED15 MED23 MED27 MEN1 METTL23 MGAT1 MGLL MIB1 MICOS13 MINDY2
MRM2 MS4A13 MSL1 MTHFD1 MUS81 MYO18A MYO6 MYT1L MZF1 NBPF15 NBPF6 NDUFA9 NDUFB5 NDUFB9 NEK1 NHLRC1 NMBR NPIPA5 NPIPB5 NR0B2 NRAS NSD1 NUDT16L1 OGDH OGDHL
OR10C1 OR2S2 OR4C46 OR4M2 OR4N2 OR5H1 OR5L2 OR8A1 OST4 OVGP1 PAICS PALB2 PARN PAX3 PCDHAC1 PCOLCE PDCD6IP PDCL PDS5A PFDN4 PGM3 PHOX2A PIP5K1A PITPNM1 PITX1
PPP1R14B PPP1R1B PRAMEF17 PRAMEF5 PRP4K PSPC1 PSRC1 PTDSS1 PTMA PTP4A2 PTPN1 PTTG1 PXN RAB18 RABGEF1 RAD54L RAF1 RAMAC RB1CC1 RBM15 RBM23 RBM4 RFK RGPD2 RHOA
RHPN2 RITA1 RNASEH2A RPE65 RPL13A RPL26L1 RPUSD3 RTL1 RTN3 SACK1C SCG5 SCO1 SDF2L1 SELENOW SEMA3F SET SGCE SGPP1 SH3GL1 SHOC2 SIRT7 SKAP1 SKIC2 SLC20A1 SLC22A17
SLC22A25 SLC25A28 SLC35A1 SLC3A2 SLC4A7 SLC71A1 SMARCA5 SMG8 SNAP91 SOX10 SOX15 SOX9 SP110 SPDYE1 SPG21 SPRR2G SSB ST20 ST6GAL2 STN1 SUPT20H SYT2 SYVN1 TADA1 TADA2B
TAF12 TAF3 TAF5L TAF6L TEKT2 TESK1 TFPT TIGD1 TIMM8B TIPRL TLK2 TM6SF1 TMT1A TMT1B TMX1 TNIP3 TOX4 TPH2 TRIT1 TRMT6 TRMT61A TROAP TSC22D2 TULP1 TYW1B
UCHL5 UGCG UGT1A6 USP17L5 USP18 VPS37C WAPL WBP1L WDR59 WDR83 WHAMM XBP1 XRCC1 XRCC4 XYLT2 ZC3H10 ZC3H11A ZC3HC1 ZDHHC24 ZFR ZGRF1 ZNF174 ZNF318 ZNF319 ZNF367
ZNF581
